Organism: Homo sapiens
Source: Gene Ontology annotations
Aspect: biological process
Evidence codes: IEA electronic annotation; ISS sequence or structural similarity

Genes annotated directly (1):
- NF1 (neurofibromin 1): involved in, ISS

Genes annotated directly: involved in, IEA (10):
- ERBB2 (erb-b2 receptor tyrosine kinase 2)
- MAPK1 (mitogen-activated protein kinase 1)
- RAF1 (Raf-1 proto-oncogene, serine/threonine kinase)
- SOS1 (SOS Ras/Rac guanine nucleotide exchange factor 1)
- DAG1 (dystroglycan 1)
- ERBB3 (erb-b2 receptor tyrosine kinase 3)
- HRAS (HRas proto-oncogene, GTPase)
- MAPK3 (mitogen-activated protein kinase 3)
- GRB2 (growth factor receptor bound protein 2)
- MAP2K1 (mitogen-activated protein kinase kinase 1)

Further genes annotated to more specific terms (16):
- ADGRG6 (adhesion G protein-coupled receptor G6)
- ARHGEF10 (Rho guanine nucleotide exchange factor 10)
- CNTNAP1 (contactin associated protein 1)
- DICER1 (dicer 1, ribonuclease III)
- LGI4 (leucine rich repeat LGI family member 4)
- MYOC (myocilin)
- NCMAP (non-compact myelin associated protein)
- NDRG1 (N-myc downstream regulated 1)
- PALS1 (protein associated with LIN7 1, MAGUK p55 family member)
- PARD3 (par-3 family cell polarity regulator)
- PI4KA (phosphatidylinositol 4-kinase alpha)
- PLEC (plectin)
- PRX (periaxin)
- SIRT2 (sirtuin 2)
- SKI (SKI proto-oncogene)
- SOD1 (superoxide dismutase 1)

GO term: Schwann cell development
The process aimed at the progression of a Schwann cell over time, from initial commitment of the cell to a specific fate, to the fully functional differentiated cell. Schwann cells are found in the peripheral nervous system, where they insulate neurons and axons, and regulate the environment in which neurons function.
Identifier: GO:0014044
Parent terms: is a glial cell development; part of Schwann cell differentiation
Child terms with annotated genes: myelination in peripheral nervous system (18)
